# renal protein absorption

Organism: Gallus gallus
Source: Gene Ontology annotations
Aspect: biological process
Evidence codes: IBA biological aspect of ancestor; IEA electronic annotation

A renal system process in which proteins are taken up from the collecting ducts, glomerulus and proximal and distal loops of the nephron. In non-mammalian species, absorption may occur in related structures (e.g. protein absorption is observed in nephrocytes in Drosophila, see PMID:23264686).

Genes annotated directly (2):
- AMN (amnion associated transmembrane protein): involved in, IBA
- GSN (gelsolin): involved in, IEA

Identifier: GO:0097017
Parent terms: is a renal absorption
